# Human cosavirus B 3D

Organism: Homo sapiens
Source: Enrichr library Virus-Host PPI P-HIPSTer 2020
Set type: human proteins that interact, or are predicted to interact, with a virus or viral protein
Resource: http://phipster.org/

Genes (21):
YWHAG CUL1 BRCA1 SCAF4 NPM1 TERF2 BAG3 GRB2 APP STAT3 TP53 SUMO2 CDK2 UBC SKP1 CAND1 ELAVL1 YWHAZ SCAF8 CUL3 ESR1
